microRNA set: SHTN1
Species: Homo sapiens
Database: miEAA, miRTarBase mature

microRNAs (2):
hsa-miR-1-3p, hsa-miR-106b-5p
